Circulating
Homo sapiens, miEAA, RNALocate mature

microRNAs (508):
hsa-miR-3613-3p, hsa-miR-518c-5p, hsa-miR-485-3p, hsa-miR-138-5p, hsa-miR-4467, hsa-miR-370-3p, hsa-miR-27b-5p, hsa-miR-1298-5p, hsa-miR-10a-5p, hsa-miR-378g, hsa-miR-200b-3p, hsa-miR-625-3p, hsa-miR-598-5p, hsa-miR-523-3p, hsa-miR-1246, hsa-miR-3190-5p, hsa-miR-31-5p, hsa-miR-323b-5p, hsa-miR-762, hsa-miR-32-5p, hsa-miR-5572, hsa-miR-1323, hsa-miR-210-5p, hsa-miR-203a-3p, hsa-miR-518c-3p,
hsa-miR-498-5p, hsa-miR-186-5p, hsa-miR-302a-3p, hsa-miR-424-5p, hsa-miR-18a-3p, hsa-miR-3677-3p, hsa-miR-433-5p, hsa-miR-572, hsa-miR-548k, hsa-miR-320c, hsa-miR-487a-5p, hsa-miR-142-5p, hsa-miR-548x-5p, hsa-let-7a-5p, hsa-miR-126-3p, hsa-miR-20b-5p, hsa-miR-507, hsa-miR-487b-5p, hsa-miR-151a-3p, hsa-miR-15b-3p, hsa-miR-215-3p, hsa-miR-30a-3p, hsa-miR-576-3p, hsa-miR-525-5p, hsa-miR-346,
hsa-miR-517a-3p, hsa-miR-145-3p, hsa-miR-139-3p, hsa-miR-19a-3p, hsa-miR-4793-5p, hsa-miR-103a-2-5p, hsa-miR-520c-3p, hsa-miR-106a-3p, hsa-miR-23a-5p, hsa-miR-18a-5p, hsa-miR-30a-5p, hsa-miR-142-3p, hsa-miR-526b-5p, hsa-miR-603, hsa-miR-1287-5p, hsa-miR-758-3p, hsa-miR-130b-3p, hsa-let-7f-5p, hsa-miR-125b-1-3p, hsa-miR-4259, hsa-miR-139-5p, hsa-miR-524-5p, hsa-miR-4508, hsa-miR-182-3p, hsa-miR-377-3p,
hsa-miR-23b-5p, hsa-miR-652-3p, hsa-miR-21-3p, hsa-miR-382-5p, hsa-miR-9-5p, hsa-miR-92b-3p, hsa-miR-487a-3p, hsa-miR-21-5p, hsa-miR-330-3p, hsa-miR-370-5p, hsa-miR-181d-3p, hsa-let-7i-5p, hsa-miR-320b, hsa-miR-518e-3p, hsa-miR-34a-5p, hsa-miR-30c-1-3p, hsa-miR-219a-2-3p, hsa-miR-24-3p, hsa-miR-1233-3p, hsa-miR-548ar-5p, hsa-miR-4725-3p, hsa-miR-873-3p, hsa-miR-27b-3p, hsa-miR-22-5p, hsa-miR-454-3p,
hsa-miR-4726-5p, hsa-miR-891a-3p, hsa-miR-99a-3p, hsa-miR-519a-3p, hsa-miR-421, hsa-miR-3185, hsa-miR-10b-5p, hsa-miR-33a-5p, hsa-miR-539-3p, hsa-miR-122b-5p, hsa-miR-154-3p, hsa-miR-640, hsa-miR-340-5p, hsa-miR-519d-5p, hsa-miR-182-5p, hsa-miR-3960, hsa-miR-224-5p, hsa-miR-1908-3p, hsa-miR-501-5p, hsa-miR-30b-3p, hsa-miR-152-3p, hsa-miR-122-5p, hsa-miR-107, hsa-miR-1298-3p, hsa-miR-1270,
hsa-miR-3150b-3p, hsa-miR-144-3p, hsa-miR-448, hsa-miR-4275, hsa-miR-1914-3p, hsa-miR-1180-5p, hsa-miR-1301-3p, hsa-miR-1262, hsa-miR-126-5p, hsa-miR-636, hsa-miR-26b-3p, hsa-miR-6132, hsa-miR-596, hsa-miR-3138, hsa-miR-3162-5p, hsa-miR-101-3p, hsa-miR-183-5p, hsa-miR-3614-5p, hsa-miR-30b-5p, hsa-miR-222-3p, hsa-miR-361-5p, hsa-miR-1197, hsa-miR-629-5p, hsa-miR-1255b-2-3p, hsa-miR-675-5p,
hsa-miR-508-3p, hsa-miR-124-3p, hsa-miR-1468-3p, hsa-miR-181c-5p, hsa-miR-1468-5p, hsa-miR-132-3p, hsa-miR-297, hsa-miR-889-5p, hsa-miR-144-5p, hsa-miR-3615, hsa-miR-660-5p, hsa-miR-187-5p, hsa-miR-497-5p, hsa-miR-150-3p, hsa-miR-3663-3p, hsa-miR-3192-3p, hsa-let-7i-3p, hsa-miR-132-5p, hsa-miR-885-3p, hsa-miR-501-3p, hsa-miR-4429, hsa-miR-150-5p, hsa-miR-145-5p, hsa-miR-3620-5p, hsa-miR-184,
hsa-miR-6515-3p, hsa-miR-205-5p, hsa-miR-589-5p, hsa-miR-34c-5p, hsa-miR-125a-5p, hsa-let-7e-5p, hsa-miR-363-3p, hsa-miR-133a-5p, hsa-miR-20b-3p, hsa-miR-1294, hsa-miR-378e, hsa-miR-152-5p, hsa-miR-1255b-5p, hsa-miR-92a-2-5p, hsa-miR-135a-5p, hsa-miR-1587, hsa-miR-517-5p, hsa-miR-136-3p, hsa-miR-4524b-5p, hsa-miR-29c-3p, hsa-miR-181a-3p, hsa-miR-140-5p, hsa-miR-598-3p, hsa-miR-323a-3p, hsa-miR-548c-5p,
hsa-miR-208a-3p, hsa-miR-1290, hsa-miR-211-5p, hsa-miR-122-3p, hsa-miR-617, hsa-miR-584-5p, hsa-miR-1260b, hsa-miR-663a, hsa-miR-127-3p, hsa-miR-146a-5p, hsa-miR-4749-5p, hsa-miR-221-3p, hsa-miR-143-3p, hsa-miR-193a-5p, hsa-miR-410-3p, hsa-miR-130a-3p, hsa-miR-17-5p, hsa-miR-378a-3p, hsa-miR-582-3p, hsa-miR-486-3p, hsa-miR-423-5p, hsa-miR-372-3p, hsa-miR-218-5p, hsa-miR-204-5p, hsa-miR-376a-3p,
hsa-miR-223-3p, hsa-miR-27a-3p, hsa-miR-19b-3p, hsa-let-7d-3p, hsa-miR-148a-3p, hsa-miR-363-5p, hsa-miR-874-5p, hsa-miR-106b-5p, hsa-miR-518b, hsa-miR-199a-5p, hsa-miR-215-5p, hsa-miR-99b-5p, hsa-miR-3171, hsa-miR-483-5p, hsa-miR-199b-5p, hsa-miR-1260a, hsa-miR-548a-3p, hsa-miR-422a, hsa-miR-618, hsa-miR-664a-5p, hsa-miR-365a-5p, hsa-miR-369-3p, hsa-miR-29b-3p, hsa-miR-151b, hsa-miR-378f,
hsa-miR-133b, hsa-miR-1202, hsa-miR-423-3p, hsa-miR-494-3p, hsa-miR-515-5p, hsa-miR-5585-3p, hsa-miR-943, hsa-miR-583, hsa-miR-409-5p, hsa-miR-4507, hsa-miR-517c-3p, hsa-miR-3169, hsa-miR-141-3p, hsa-miR-942-5p, hsa-miR-192-5p, hsa-miR-425-3p, hsa-miR-371a-5p, hsa-miR-5001-5p, hsa-miR-127-5p, hsa-miR-3928-5p, hsa-miR-375-3p, hsa-miR-361-3p, hsa-miR-411-5p, hsa-miR-885-5p, hsa-miR-379-5p,
hsa-miR-99a-5p, hsa-miR-301a-3p, hsa-miR-525-3p, hsa-let-7b-3p, hsa-miR-574-3p, hsa-miR-3125, hsa-miR-210-3p, hsa-miR-765, hsa-miR-1285-3p, hsa-miR-548j-3p, hsa-miR-663b, hsa-miR-93-3p, hsa-miR-505-3p, hsa-let-7c-3p, hsa-miR-1291, hsa-miR-372-5p, hsa-miR-181a-5p, hsa-miR-193b-3p, hsa-miR-577, hsa-miR-339-5p, hsa-miR-128-3p, hsa-miR-548h-5p, hsa-miR-551b-3p, hsa-miR-30d-3p, hsa-miR-451a,
hsa-miR-942-3p, hsa-miR-766-3p, hsa-miR-769-5p, hsa-miR-93-5p, hsa-miR-4268, hsa-miR-483-3p, hsa-miR-23a-3p, hsa-miR-377-5p, hsa-miR-212-5p, hsa-miR-509-5p, hsa-miR-34b-3p, hsa-miR-487b-3p, hsa-miR-320d, hsa-miR-320a-3p, hsa-miR-941, hsa-miR-181c-3p, hsa-miR-638, hsa-miR-502-3p, hsa-miR-432-5p, hsa-miR-3137, hsa-let-7b-5p, hsa-miR-125b-5p, hsa-miR-1271-5p, hsa-miR-486-5p, hsa-miR-548j-5p,
hsa-miR-1293, hsa-miR-626, hsa-miR-1180-3p, hsa-miR-199b-3p, hsa-miR-2110, hsa-miR-1307-3p, hsa-miR-7-5p, hsa-miR-146b-3p, hsa-miR-134-3p, hsa-miR-6722-3p, hsa-miR-1203, hsa-miR-1304-3p, hsa-miR-335-5p, hsa-miR-328-3p, hsa-miR-155-5p, hsa-miR-576-5p, hsa-miR-1268a, hsa-miR-4640-5p, hsa-miR-518f-3p, hsa-miR-485-5p, hsa-miR-342-3p, hsa-miR-129-5p, hsa-miR-324-3p, hsa-miR-378c, hsa-miR-6717-5p,
hsa-miR-140-3p, hsa-miR-409-3p, hsa-miR-767-5p, hsa-miR-378d, hsa-miR-1250-3p, hsa-let-7d-5p, hsa-miR-1299, hsa-miR-489-5p, hsa-miR-208b-5p, hsa-miR-548aj-5p, hsa-miR-30e-3p, hsa-miR-129-1-3p, hsa-miR-1304-5p, hsa-miR-939-5p, hsa-miR-374b-5p, hsa-miR-3154, hsa-miR-16-2-3p, hsa-miR-17-3p, hsa-miR-99b-3p, hsa-miR-499a-5p, hsa-miR-449a, hsa-miR-30d-5p, hsa-miR-1228-5p, hsa-miR-3197, hsa-miR-338-3p,
hsa-miR-133a-3p, hsa-miR-450b-3p, hsa-miR-484, hsa-miR-339-3p, hsa-miR-193a-3p, hsa-miR-25-5p, hsa-miR-212-3p, hsa-miR-425-5p, hsa-miR-326, hsa-miR-214-3p, hsa-miR-23b-3p, hsa-miR-744-5p, hsa-miR-532-5p, hsa-miR-206, hsa-miR-4712-3p, hsa-miR-382-3p, hsa-miR-520a-3p, hsa-miR-3652, hsa-miR-505-5p, hsa-miR-3135b, hsa-miR-628-3p, hsa-miR-3158-3p, hsa-miR-10b-3p, hsa-miR-1307-5p, hsa-miR-185-5p,
hsa-miR-200c-3p, hsa-miR-378b, hsa-miR-302b-3p, hsa-miR-223-5p, hsa-miR-101-5p, hsa-miR-134-5p, hsa-miR-149-3p, hsa-miR-378h, hsa-miR-202-3p, hsa-miR-323b-3p, hsa-miR-98-5p, hsa-miR-424-3p, hsa-miR-92b-5p, hsa-miR-4732-3p, hsa-miR-29a-3p, hsa-miR-26b-5p, hsa-miR-106b-3p, hsa-miR-296-5p, hsa-miR-16-5p, hsa-miR-4484, hsa-miR-193b-5p, hsa-miR-96-5p, hsa-miR-146b-5p, hsa-miR-455-3p, hsa-miR-196a-5p,
hsa-miR-548g-5p, hsa-miR-1911-5p, hsa-miR-181a-2-3p, hsa-miR-381-3p, hsa-miR-151a-5p, hsa-miR-4449, hsa-let-7g-5p, hsa-miR-520a-5p, hsa-miR-4286, hsa-miR-181b-5p, hsa-miR-1-3p, hsa-miR-125b-2-3p, hsa-miR-345-5p, hsa-miR-15a-5p, hsa-miR-22-3p, hsa-miR-28-3p, hsa-miR-181d-5p, hsa-miR-34b-5p, hsa-miR-26a-5p, hsa-miR-1287-3p, hsa-miR-760, hsa-miR-30e-5p, hsa-miR-129-2-3p, hsa-miR-23c, hsa-miR-940,
hsa-miR-338-5p, hsa-miR-3690, hsa-miR-1915-3p, hsa-miR-302a-5p, hsa-miR-3120-3p, hsa-miR-328-5p, hsa-miR-4793-3p, hsa-miR-1247-5p, hsa-miR-199a-3p, hsa-miR-590-5p, hsa-miR-28-5p, hsa-miR-324-5p, hsa-miR-148a-5p, hsa-miR-100-5p, hsa-miR-340-3p, hsa-miR-20a-5p, hsa-miR-378i, hsa-miR-532-3p, hsa-miR-627-3p, hsa-miR-194-5p, hsa-miR-433-3p, hsa-miR-548t-5p, hsa-miR-27a-5p, hsa-miR-30c-5p, hsa-miR-195-5p,
hsa-miR-25-3p, hsa-let-7c-5p, hsa-miR-548l, hsa-miR-106a-5p, hsa-miR-92a-3p, hsa-miR-200a-3p, hsa-miR-197-3p, hsa-miR-592, hsa-miR-221-5p, hsa-miR-15b-5p, hsa-miR-9-3p, hsa-miR-877-5p, hsa-miR-191-5p, hsa-miR-503-5p, hsa-miR-504-5p, hsa-miR-1250-5p, hsa-miR-342-5p, hsa-miR-148b-3p, hsa-miR-378a-5p, hsa-miR-410-5p, hsa-miR-30c-2-3p, hsa-miR-574-5p, hsa-miR-515-3p, hsa-miR-4634, hsa-miR-874-3p,
hsa-miR-548av-5p, hsa-miR-500a-3p, hsa-miR-526b-3p, hsa-miR-92a-1-5p, hsa-miR-320e, hsa-miR-103a-3p, hsa-miR-185-3p, hsa-miR-4433a-3p
